Organism: Homo sapiens
Source: Harmonizome dataset GO Cellular Component Annotations 2015
Set type: cellular component

Genes (18):
- IFT80 (intraflagellar transport 80)
- IFT52 (intraflagellar transport 52)
- IFT57 (intraflagellar transport 57)
- IFT56 (intraflagellar transport 56)
- IFT27 (intraflagellar transport 27)
- IFT54 (intraflagellar transport 54)
- IFT74 (intraflagellar transport 74)
- IFT70A (intraflagellar transport 70A)
- IFT22 (intraflagellar transport 22)
- IFT172 (intraflagellar transport 172)
- IFT88 (intraflagellar transport 88)
- IFT70B (intraflagellar transport 70B)
- IFT20 (intraflagellar transport 20)
- IFT38 (intraflagellar transport 38)
- IFT46 (intraflagellar transport 46)
- IFT25 (intraflagellar transport 25)
- IFT81 (intraflagellar transport 81)
- KIF17 (kinesin family member 17)

Gene set: intraciliary transport particle b
The larger subcomplex of the intraciliary transport particle; characterized complexes have molecular weights around 550 kDa. (Gene Ontology, GO_0030992)
Link: http://amigo.geneontology.org/amigo/term/GO:0030992
